Organism: Arabidopsis thaliana
Source: AGRIS AtRegNet (part 4 of 4)

DAP-seq targets, PMID 27203113, continued:
KCO5, AT3G49950, AT4G36988, MAPKKK14, OPS, AT1G48625, MIR848, AT2G36950, DREB26, AT4G37432, LAC5, CXIP1, AT4G24050, AT5G65290, AT3G24860, AT1G67792, AT2G28710, AT1G46552, AT2G45870, AT3G53040, AT1G67790, AT3G14320, BKI1, AT2G36026, AT2G41990,
AT1G21670, AT4G36210, AT1G53770, MIR845a, ALPHA-SNAP1, MGT5, GDU1, AT4G19740, AT3G29032, BLH5, SAR1, bZIP7, AT3G02740, LAP2, AT5G38820, AT2G38070, CYP71A24, AT4G14970, AT5G04700, AT3G06150, AT4G40070, AT3G53630, AT1G30160, AT1G62181, AT2G19660,
AT4G25635, LINC4, AT-HSFA5, NAC004, AT1G54095, AT5G37383, GTE7, AT5G60680, AT4G32860, PYRB, AT2G05360, AT2G18370, AT3G06310, ERF13, AT1G06002, LHT1, AT5G23850, BGLU27, AT5G60590, AT3G49140, AT2G44700, CRT1, AT4G06573, XYL1, AGT,
AT1G25422, AT4G10650, AIRP2, CYP91A2, PYL12, AT3G04350, AT3G56370, PD1, CHX12, AT3G12410, AT1G18540, AT2G45406, QWRF6, AT4G33440, AT2G22590, SCRL3, RACK1C_AT, AT1G78180, AT1G12250, AT5G11242, AT3G04732, AT3G50350, CPK6, AT4G01400, AT2G22730,
PSAO, SK19, AT3G31410, AT1G48610, PIN3, AT2G17030, AT5G52710, FLA14, AT4G23820, GPRI1, AT3G51250, HSD3, AT2G22905, IDD12, SWN, FOLK, XTH13, AT1G76210, NRT2.4, AT3G31935, AT1G43145, AT4G14730, AT3G13760, PP2-B15, FAB1D,
AT3G03790, SRPK4, Hsp89.1, AT2G01920, PDE329, AT5G10120, AT2G39530, AT1G03687, AFH1, AT3G19470, PHT1;6, GH9B18, AT1G55265, AT5G18525, AT4G15975, AT3G56600, AT5G56880, AT5G25310, AT2G23300, AT1G67105, TRM27, AT2G10450, AT5G54630, PSI-P, AT1G69910,
AT1G03740, AT4G13780, AT4G12275, AT3G60980, AT1G15830, AT5G58400, HPR, AT3G56030, AT4G13630, AT1G62780, AT1G27990, AT5G25050, AT2G14460, AT3G05180, MEF3, RLK902, GGR, CK1, AT5G09840, AT3G62070, RAP2.9, AT4G31620, AT1G34590, AT1G80850, ECT5,
CIPK5, AT5G51920, GAMMA-TIP, AT3G13140, EDA10, CER1, SEC15B, AT5G65305, AT1G65845, AT5G22460, AT5G61750, AT5G66840, AT3G11130, AT1G01180, EX1, CP12-2, AT1G10320, AT1G07020, GLK2, AT2G44060, AT1G29952, AT3G42860, AT2G27160, AT3G26470, AT4G16267,
CPK5, SAMTL, PI4K GAMMA 7, AT1G42003, AT2G42910, AT1G79890, AT5G03060, AT2G44660, AT3G61680, ICL, AT3G09915, RLP51, LPLAT1, ENODL1, AT2G25910, NFXL2, PPOX, AT2G14350, AT2G38370, AT5G08770, AT3G51930, AT3G43270, PC1, AT3G11100, FLA15,
TKL, AT3G06280, AT5G66580, AT3G32091, AT1G64260, ECP63, AT5G44417, AT2G10340, AT3G08680, PFA-DSP4, AT1G06070, AT1G20290, AT3G10820, PMAT2, AT5G56480, AT4G36520, AT3G17130, AT4G01150, AT4G03380, DAA1, AT2G43120, AT5G51440, CYCD5;1, AT5G35605, AT5G02870,
AT3G53840, AT3G01360, CYP81D7, AT4G23500, AT5G37930, AT2G33180, C4H, NRPA1, PGPS2, RUG3, AT2G23540, EXPA15, AT1G43940, FAD3, CRK38, AT3G21320, emb2076, AT3G59850, AT1G01453, AT3G61800, AT2G31240, AT5G11680, AT5G45060, SAG12, AT4G26555,
bHLH11, AT4G23540, AT5G06050, PUM5, AT3G24542, PKT3, AT5G55330, AT1G19740, CAX11, AT2G26200, AT1G80140, AT2G25380, EXPA21, AT2G45810, AT4G05616, TRM15, AT1G31163, GLU1, AT2G35540, PMEI5, AT4G08868, AT1G48640, SUVH6, AT3G48490, AT2G33160,
AT3G06700, AT3G60730, AT1G62520, AT1G07310, AT5G19640, AT1G61470, AAP6, SAMBA, AT3G42200, AT3G23750, AT4G02160, AT3G17100, AT5G19810, PUP11, AT3G12470, PERK2, AT1G14730, HRS1, AT2G42170, AT2G21130, UGT88A1, VAB2, HB27, GA2OX6, emb1138,
AT1G33110, NGA3, GR, AT5G25840, AT5G66260, AT1G62070, RHF2A, CYCP3;2, AT5G44260, PLAT2, HDG1, AT1G27590, AT3G62570, AT2G34355, AT2G14878, AT5G24155, AT3G13830, AT1G18210, AT1G71691, AT2G04150, AT4G29050, AT1G13390, AT2G33140, ACYB-2, CAS1,
PRP40C, GLCAK, KCS9, AT4G22360, AT3G20680, GLP10, AT5G65750, AT1G72530, AT1G31240, AT5G36210, AT1G03650, GI, AT1G72100, AT1G11770, YY1, RBP47A, AT4G33985, AT1G55170, AT4G12790, AT1G02550, AT3G49900, AT4G10845, AT3G14240, AT4G18335, AT3G09690,
PLP9, emb2734, AT1G14890, AT5G35580, AT5G50350, ARF2, DEG2, AT4G00955, AT3G45680, AT2G36260, AT4G38660, AT5G61412, OASB, AT2G23210, VDAC4, Tic20-IV, TLP-3, AT2G22270, ASPGB1, DEP, HON5, AT2G23321, DYT1, AT1G53625, AT4G34500,
XTH11, AT2G35410, AT4G35110, AT1G04778, HAP8, AT1G49920, AT2G46300, AT1G06380, AT5G42440, ROXY1, AT1G33100, AT3G50140, BMY2, AT5G39535, RGL3, AT4G17700, AT4G08740, AT2G01050, GATL5, AT5G16590, AT2G06740, EXPA4, AT5G62065, AT5G56369, GLN1.3,
AT2G34740, AT1G54923, AT4G38690, WRKY60, AT4G28780, PDIL2-3, AT2G20060, GolS1, CPL2, AT2G21230, DAZ3, AT5G03380, AT5G03110, AT1G10530, AT5G22355, AT5G23930, ATS2, AT1G65560, AT5G40310, AT4G32800, CYP86A8, DIN9, AT1G31900, AT3G49668, LUT2,
SDHAF2, NFU5, UMAMIT40, AT4G06650, AT2G42040, E13L3, AT1G67900, AT3G05550, AT1G80620, AT3G60760, AT1G03940, AT2G06770, AT5G51770, EDA5, RBL5, GCR1, AT4G33730, EDL3, HA3, AT2G44420, AT5G45690, MAN6, CPK1, AT3G57630, PI-4KBETA2,
ARL1, AT5G12360, RBL7, UGT71C4, RAN3, SETH3, AT1G49952, Hsp70b, EMB2795, PLA2-GAMMA, AT4G29960, ABS2, AT2G47670, ASA1, AT3G62140, AT4G28430, AT2G32490, U6-1, AT5G27650, STE1, AT1G47470, AT2G47844, AT3G49800, AT2G21190, AT1G12630,
PMR6, RLK4, ABCD2, AT2G37362, AT4G14746, LHW, AT5G45720, GDU2, AT5G60250, AT5G14900, CKX7, LBD37, TET15, AT4G12450, AT5G10710, AT4G17975, AMSH1, AT3G30748, AT1G27880, AT5G13430, FIP1, AT3G11150, IMS2, AT5G20000, PRMT10,
TIF3B1, AT3G25240, AT2G40745, ATRBP45C, AT4G06642, AT2G13440, AT5G16960, AT5G20840, AT4G33170, ELC-Like, ATCTH, TIFY7, AT5G26090, ICU2, SYP32, SRO1, JAZ12, LAP5, AT3G61020, VLN3, AT1G73700, AT1G35510, AT1G01130, NUDT18, AT5G49840,
MIR164c, CASP2, AT5G20770, AT5G61340, AT5G37490, AT5G60615, AK-HSDH II, AT3G46350, AT1G50380, AT2G33000, AT1G73810, AT1G02710, AT5G14980, AT3G03150, AT1G70380, AT2G01970, AT1G43910, AT5G18800, KNAT4, AT1G80450, AT3G27420, At1g78690p, AT1G76810, pEARLI4, ROXY2,
FATB, AT1G06170, AT1G34100, AT2G06330, PAA1, GTE2, DIN11, AT2G20110, RBOH F, AT3G21100, AAP3, MRH1, AT4G17790, AT2G39160, AT4G16640, AT3G52105, AT5G24940, PMSR3, NVL, AT1G20940, CYTC-2, LBD14, MEB1, AT2G48130, AT3G25840,
AT1G15165, ATARCA, AT3G13160, EXPA18, AT4G24090, emb2444, AT1G09157, F8H, AT1G80780, AT5G61180, AT5G15500, AT3G27473, EICBP.B, AT5G20740, AT5G63480, AT5G60070, AT1G31175, AT4G30180, AT5G27967, AT1G24130, AT4G31010, TT8, AT1G48860, AT2G43235, GLDP1,
CRT1a, AT1G53820, AT1G77290, MTP11, AT1G30700, AT2G39980, AT3G29240, OFP16, AT5G47490, HSFA1D, AT5G09975, UGT87A2, PEX6, tny, AT3G11930, PUM21, AT1G31690, AtS40-3, AT5G48470, ATRZ-1A, AT5G57010, HRD, ICME-LIKE1, AT4G08330, AT4G21770,
OTC, PAP9, AGP10, PDF2, AT3G51690, DIM1A, AT5G51490, AT4G18570, AT2G20350, AT3G08520, AT2G40130, AT5G13250, XBAT33, AT1G51910, AT3G61310, AT1G75260, AT2G20453, AT3G26890, APTX, AT5G39840, AT3G62560, ATSTE14B, AT4G36770, AT2G20760, AT5G12190,
AT4G30872, AT2G30120, PDLP4, AT1G65280, AT1G73560, AT3G09450, LTP, AT4G16790, RLP57, RGLG2, VIP3, AT1G28090, AT3G62000, AT3G59680, CYP71A21, AT5G27690, AT3G16530, AT1G35612, ATPMEPCRC, FBS4, PGM, ALATS, ROD1, AT1G37040, AT1G76780,
ARP6, Tic20-II, NS2, GulLO6, AT2G34700, OASC, BRH1, AT3G21215, AT4G36560, DLAH, COP1, MEE9, AT1G76960, SULTR3;2, AT4G10530, LDL1, smB, AT2G03505, EMB3103, AT5G01780, AT1G43150, AT1G13609, AT1G28281, NdhT, AT4G38552,
MUR1, AT3G19540, JAZ5, AT4G03410, AGP23, AT3G04490, NAGS2, AT1G64572, GLY3, PIN6, PCFS4, AT5G61710, RCF3, AT1G14950, ERF53, SYNC3, UGT85A7, IAR4, AT1G30860, IDH1, AT5G16210, AT1G49500, PUB17, AT5G46940, AT3G52490,
AT3G29330, ABCG12, AT2G38090, AT1G71500, AT5G01350, IQD25, CRK23, AT4G14000, AT4G30230, ADS1, LSH6, PFA-DSP3, AT4G32970, AT2G03230, AT1G75717, PTAC17, AT1G08735, HEMA2, iqd21, AT5G61495, AT1G62422, LBD27, WIH1, HMG1, AT3G02280,
AT3G27590, AT2G14940, AT2G15020, PLC5, MSRB3, AT3G14395, AT1G32040, AT1G16790, AT3G18800, AT2G30050, AT1G71710, AT1G53635, AT5G63930, KUP11, IAA28, AT2G17580, MCM9, AT1G54290, FUT13, AT1G03350, AT1G60010, AT5G02530, AT5G58810, PBS1, IAA32,
AT2G24700, GPT2, AT1G05450, LEW3, bHLH071, PAKRP1, AT3G55160, AT4G22470, WIN1, AK3, AT3G20620, AT3G19970, AT5G62865, AT1G44191, AT2G24395, IQD24, AT1G31310, AT5G67430, AT1G30473, AT1G05805, SESA5, AT4G01020, AT2G38100, AT5G58680, AT3G01760,
TET4, AT4G37420, AT2G15318, AT2G29430, AT1G11240, AT1G67400, AT2G24340, AT1G31335, AT3G59290, AT2G36810, alpha-ADR, AT3G16565, AT4G19800, AT4G08850, AT5G51610, AT1G30080, AT1G30800, MORF6, AHL18, PHT3;1, AT5G05090, AT3G55710, AILP1, AT1G01840, AT4G32600,
AT5G08780, AT4G23350, BSK4, AT1G42736, AT5G28300, AT3G07273, RGXT3, AT4G25315, ESE2, AT4G11120, AT5G66815, AT5G03700, AT2G23820, AGO10, AT3G26720, AT3G25810, FIE, AT5G40040, AT5G04010, AT3G19920, AT1G18415, AT1G23050, AT4G02660, AT4G30760, AT1G68500,
AT5G58930, AT5G27370, AT2G38240, AT4G29780, BBX10, AT1G61540, AT-HF, AT5G55131, ANNAT1, LACS4, EP3, RIP2, PDF1A, MYB56, AT1G79770, AT1G77500, AT3G27770, OFP11, AT1G28395, PGSIP3, AT5G01850, AT5G64180, AT4G35540, AT2G37440, AT5G54100,
PHYD, AT4G05160, IPT9, AT3G31023, LBD4, AT1G35560, AT3G45093, AT1G75550, AT5G29028, AT3G27130, ABCG9, FPF1, AT2G12000, AT4G11870, AT4G11745, AT4G02420, AT5G10350, MEE38, AT4G24610, KCO6, AT4G10950, CYP78A6, AT1G77932, AT1G19140, AT4G25870,
AT5G25425, AT1G61770, PAP21, AT2G20230, MIF2, AT3G23970, NARA5, AT1G49750, WRKY22, AT1G19010, PDC2, AT1G55100, sks5, CAT6, AT1G61255, AT5G43190, BLT, AT1G16270, Mik, AT2G13240, AHG1, AT5G47420, AT5G04690, AT2G15345, Hop2,
PRMT1A, AT4G21213, BAG2, AT2G36255, SLD5, AT3G10080, EXPA10, AT2G36295, AT1G24290, NRT1.6, PFD5, AT1G33090, AT3G19500, RABA2D, AT5G34500, ATL9, AT3G60180, AT1G38149, AT4G31695, AT1G75460, AT1G22230, AT2G37750, AT3G46110, AT1G04910, AT3G12860,
MYB49, AT1G61650, AT3G54680, MLO8, EXGT-A3, AT2G14288, AT4G12270, AT5G24313, WAKL4, IPT5, CYP71B36, ATG18G, AT5G44900, TBL33, AT5G50175, UMAMIT47, WRKY41, ABI4, GH9C3, AT3G57785, AT5G53710, AT5G44450, SDG20, RDUF1, AT5G55610,
LNO1, PA200, APK1A, AT1G51355, LSU4, AT5G07590, AT2G19410, COL2, AT5G52490, AT4G22490, AT1G54070, BRXL1, MSR1, AT3G19690, AFB3, AT1G44780, AT2G43300, AT1G43770, AT5G46430, AT5G21950, CRY1, ORP1C, CNGC16, IAA10, AT5G05790,
EXPA20, AT2G37580, RIN4, AT2G36300, AT3G01270, AT1G65120, ADR1-L1, AT2G38304, HEN4, AT1G13310, AT1G73090, AT4G01730, AT4G06619, PP2-B11, EXL3, AT1G52600, AT3G29310, TPR4, AT3G11405, AT1G73750, AT5G34851, AT4G00905, FYD, AT4G34960, AT1G06060,
XT1, ABCG33, AT3G58660, AT3G32897, AT1G48770, AT1G53370, AT5G03390, AT5G20290, LUG, OFP10, AT3G10030, AT1G53640, AT1G13040, AT1G74250, AT3G58060, LCR84, AT3G42230, ELP2, AT2G15320, PUM20, AT1G55430, RBP47C, CEL2, FP3, AT3G59980,
AT4G17410, AT1G12050, AT4G13000, PEP, ADC2, AT3G13432, AT2G36470, EMB2820, AT5G04880, AT5G37790, AT5G62840, WRKY34, AT2G46780, FLU, IAA9, GLR2, AT3G20557, AT4G12915, AT3G12830, CRK3, AT2G19180, AT4G12240, AT3G20160, SLD2, AT1G48750,
AT1G72270, GLIP2, EXPA12, AT5G17160, AT3G42718, AT1G51350, AT1G74470, AT5G49220, AT1G56020, AT2G17150, RLK, FER1, LSM6A, AT2G44630, AT1G45110, DPA4, AT4G13330, AT5G17820, AT3G23175, AT5G03010, TET12, AMT2, AT1G44920, sks3, AT1G61542,
AT1G04140, BAS1, AT2G44390, AT4G11610, AT4G26490, NS1, PSK6, AT2G27310, ABCG34, AT5G33382, AT3G12970, AT1G03540, AT3G05470, SWEET7, AT2G16790, AT1G70640, EXPA1, TO1, PSAE-1, AT1G20060, AKN2, AT1G53620, AT1G36975, AT3G14220, AT5G03858,
AT1G54035, AT4G23610, CLE17, AT3G15920, EXP3, AT1G52390, AT1G30925, PIN1AT, PUP1, EDF3, CRK29, AT1G36105, AT5G45640, AT4G25250, AT5G67000, AT2G37600, EXO70C1, MC3, AT2G05920, AT5G28926, AT5G01380, AT5G27920, RCN1, AT5G40460, AT1G74730,
MIR157b, AO1, AT5G66470, RBR1, AT1G71700, AT5G10700, GPP1, ORC2, CXE20, RSW10, RPL, SHT, AT3G50940, MSL4, AT5G34841, AT4G38215, PMEPCRA, ERF71, AT1G35660, LON3, AT3G51660, AT4G37095, AT5G07650, AT2G03934, AT1G12030,
AT4G17920, AT3G08920, NFU4, AT2G28120, SHM4, AT2G47310, AT5G61660, AT5G22850, CAD1, AT3G61240, MTA, AT3G06890, AT1G77200, AT1G23037, AT5G46910, AT1G55030, PREP2, AT5G44290, TRP1, SMO2-2, AT1G74929, CP1, SARD1, AT3G57540, AT5G14011,
AT1G78720, PRORP3, AT1G49990, ABIL4, AT1G15850, AT5G52480, LPA3, AT2G04235, AT2G42290, CHR11, AT1G62970, COI1, AT2G23890, CYP94B3, AT2G28980, AT5G65490, AT3G62240, AT5G28165, OPT3, AT4G22020, AT5G16250, AT5G01760, KAK, LYK4, TTG1,
AT1G53163, AT5G57790, VEL1, AT5G16340, AT1G10385, AT4G13320, AT2G01410, AT5G28410, AT5G10990, AFR, AT5G44060, PMP, AT5G05330, AT5G55893, AT4G40011, AT1G33270, AT1G78450, AT1G28390, AT5G10760, AT1G27210, AT4G34290, BON3, AT2G42660, AT5G23575, AT5G09430,
AT2G11630, AT2G21385, ESP, AT5G24915, AUF2, AT4G34975, ARI16, AT5G27860, BEH4, PRK, AT1G19320, LBD16, AT4G23840, AT1G68940, AT4G13120, AT1G16550, FCA, NUDT22, AT5G04000, BGAL14, AT5G24500, AT1G24350, BUB3.1, AT1G25550, AT3G47910,
AT3G04721, AT1G06900, AT5G27990, AT5G41850, AT1G27200, PUP6, AT5G16930, GATA19, AT3G13845, AT1G67328, AT1G67856, COPT1, HEC1, RPL3P, PLDGAMMA2, UGT74E2, AMP1, AT5G11416, AT5G39970, AT4G30310, AT1G18280, AT2G18330, AT1G77030, TBL38, AT3G06620,
HSFB2A, AT5G48740, NCED4, AT5G21130, AT1G19530, ATPD, OGG1, MTK, DGL, AMR1, AT3G57380, AT4G13550, AT1G77620, ABCI10, AT4G18460, AT3G30737, AT3G21933, AT4G33070, AT1G62160, AT1G53600, AT1G12730, AP2, AT1G53290, PLSP1, RBL3,
AT3G57620, GALS3, AT3G55520, AT1G67865, AT1G11265, PIP5K2, AT1G12320, ATPMEPCRD, YLS8, AT1G02190, SKIP5, AT3G30760, AT5G60010, AT2G34590, PR1, NUB1, TRX-M4, AT4G15120, AT5G23830, AT4G39880, AT2G41710, AT1G06620, AT2G17860, ENODL6, nPAP,
AT5G65480, AT5G42405, ABCG24, AT2G37000, OMR1, AT3G52030, ZIFL1, AT2G32580, OVA1, AT1G35890, AT3G63460, AT5G22530, FES1, UAH, MAP70-3, AT1G19240, LCR32, AT3G01790, AT4G33905, AT1G26680, AT5G44520, AT1G22550, AT5G48270, AT3G03580, AT1G16870,
CXE18, AT1G18530, AT1G30740, AT5G05450, LTPG1, AT3G12350, AT5G65360, AT5G07215, AT5G18180, AT2G44290, PAT1, SK32, AT2G32291, AT3G29300, AT2G23690, CBF1, DDF1, AT5G26775, AT1G32580, FRO2, HAT14, THE1, PFC1, AT5G18450, AT5G42200,
PLC9, AT1G28240, AT3G15830, AGB1, AT3G55390, AT2G05910, AT4G16330, AT5G44860, AT1G20800, AT5G04760, NAC052, AT4G34265, DIC2, NAC032, AT1G75200, AT5G25490, AT2G10614, PSB27, AT5G01420, MAP65-5, AT3G18500, PMSR2, WNK10, AT1G77122, FUS9,
AN, APD1, AT4G03260, VHP2;2, AT3G18535, EMB1865, GATA9, MAP70-5, NPR1, AT3G12130, AT5G38710, S6K2, AT2G07180, AT1G51172, AT1G80180, LZF1, AT5G14540, sks4, MBD12, 4CL1, PAP22, AT1G06030, AT4G24070, AT3G56140, AT3G47530,
WRKY55, AT3G60961, AT3G22240, AT5G50000, TBP1, TIP3;1, NF-YC1, AT3G19360, AT5G14850, AT2G18340, CPK13, AGF1, AT2G43860, PMAT1, EXPA11, AT4G02370, FMO GS-OX5, AT5G20225, FHY3, HLS1, AT2G31790, AT2G05810, EBP, AT5G26960, AT1G72290,
AT2G37140, AT3G61490, IMPL2, SUVH3, HSK, AT2G11410, ZPR1, AT2G37020, BZIP61, AT2G45600, AT2G37930, AT2G05530, CHC1, AT5G39350, AT2G21420, MUR4, AT1G26850, AT3G29644, AT2G44820, AT2G42720, AT5G60820, PDIL1-4, AT3G31910, GAD4, AT5G66590,
AT5G10020, AT3G29577, VCS, AT1G31100, AT3G12150, RBP47B, AT3G50370, AT2G01070, AT4G37280, RIBA2, CYSB, PRA1.F1, AT1G15610, AT3G05220, AT1G27190, AT4G18255, AT3G21710, CYCB1;3, AT1G02074, NPSN13, AT1G22900, HAT1, AT1G64140, BGLU46, AT1G15730,
AT2G20330, PPa2, AT3G21755, AT3G09890, AT3G26580, AT5G12910, ERF2, RAD23B, AT1G68905, AT3G31955, AT1G20500, AT3G01513, DCP5, AT5G32975, AT4G09630, CHIA, RBL, FTRA2, AT2G20724, AT5G57535, ETFBETA, AT5G02370, TRE1, AT1G07520, AT1G58235,
TCX2, CMPG1, SGT1B, WOX14, AT4G39955, ERL2, PIRL2, BLH3, AT3G10810, AT3G47070, AT1G62820, NIT3, AT2G25450, AT4G16610, AT2G34510, AT4G27640, AT5G10850, AT3G59480, ABCB1, AT1G72010, SAG13, AT1G49900, RBCS2B, ALKBH2, RUG1,
SPX3, AT4G31170, NRPD1A, YAK1, DRP4D, ABCA8, AT4G35750, CYP735A2, AT5G41940, AT5G67290, AT5G13780, AT2G18480, AT1G50040, ORC4, AT5G12420, MOS2, ARIA, AT5G13360, AT2G12060, RABA5d, AT5G47790, MYB1, TBL12, IBH1, AT3G07860,
AT2G44280, AT1G73885, AT5G62030, AT5G64670, EIF3G1, AT1G07128, AT4G10940, AT5G04170, AT1G64618, AT3G58140, AT1G42570, AT3G54040, AZG1, RLP45, AT2G17630, AT4G18680, AT2G29040, AT5G52070, AT2G24545, AT1G05070, BSK1, AT4G24977, AT3G26480, AT3G60450, ZAT6,
AT5G19070, AT2G22530, AT5G40140, AT4G13968, AT4G25330, MGT6, CP29, AT3G58510, AT5G01950, GRF9, AT5G58090, AT3G19850, AT1G71690, AT3G50680, AT2G36200, AT2G01840, MYB5, OFP13, ENODL2, AT3G17740, AT5G54090, AT4G20150, AT1G56060, AT2G45520, AT1G06980,
PAL2, AT4G13720, AT1G06340, AT1G08230, WPP3, AT4G03830, AT4G13730, AT5G19800, AT3G26350, AT1G05960, AT5G47460, CRK7, F3H, GLC, LSH2, AT1G52750, RAP2.4, AT3G33058, RAD52-1, PAO3, AT1G32860, PEX13, AT1G21590, XXT3, AT5G07980,
EMB3142, AT4G13040, AT2G35765, AT1G64870, ABCB3, SR1, PCR1, CYP81F3, AT2G24060, NFD4, GDU3, AT1G13990, AT1G74060, ATXRCC1, MYB106, ORP1D, AT1G68070, AT4G39670, AT4G25320, AT3G55780, AT4G18540, AT2G05550, AT3G46570, SAG20, AT5G02950,
AT5G57830, AT1G11655, AT5G41750, KCS11, CYP83B1, sks16, AT4G08730, TRM10, UGP1, AT4G10140, AT2G32220, WRKY54, AT2G04790, SPA1, NF-YB12, ATZW10, AT1G54930, AT2G24860, SLO2, HB4, AT2G36690, AT2G23880, PRD1, AT1G62250, SERAT2;2,
AT1G51670, AT5G66560, PDLP6, AT5G53110, AT2G03010, AT2G38550, AT5G41800, AT1G52415, AT4G30690, TIP1;3, AT2G47050, ALIS1, GAUT3, AT4G03100, AT1G20015, AT5G44940, Pol{lambda}, AT2G23070, AT3G52170, AT3G47400, RBL12, AT1G72460, AT5G02970, AT4G03914, AT5G28160,
CRF8, UBC32, AT1G14048, LHCA2, AT1G53760, GONST2, CYP79F2, PEN2, AT4G27810, AT4G31000, AT3G22970, ECI1, AT4G13400, AMT1;3, ATH9, ABCG25, FAP1, AT3G30380, AT1G19970, AT5G28500, RS31a, AT1G16350, AT5G45905, GIP1, AT1G72210,
PID, SGR5, ALD1, AT1G30600, AT4G15730, DYL1, AT1G41850, EMB1290, AT3G52440, EMB3147, AT1G25300, AT1G10330, AT1G77420, RBOHD, AT4G24780, AT5G10690, DML2, AT5G40500, AT2G45460, AT4G38200, AT4G14385, AT3G59510, AT1G45403, AT1G27850, AT4G04393,
IPT1, AT3G02190, AT3G47380, GASA1, ML1, AT5G40070, AT3G49162, AT4G16195, AT3G10470, AMT1;1, CYP81D5, DES-1-LIKE, AT2G32150, AT5G01542, FAR5, FT, AT1G44510, AT1G34530, AT1G53560, AT3G51580, AT2G29260, IRX12, AT1G20691, ATMND1, AT3G45755,
AT3G49820, AT2G44255, MAPKKK16, LRL3, AT5G37710, AT3G57990, AT1G48840, AT5G44565, AT1G71520, AT5G44660, AT1G30720, PEX11C, AT1G59970, HUA1, GIP2, AT4G15740, NTL, CYP81F2, SUB1, MC9, AT1G30540, AT5G04970, bZIP68, CPN20, CSLD4,
WRKY9, AT2G28625, AT5G48110, COR413-PM2, CNGC10, AT3G10040, AT3G24030, HDA6, HB28, PSRP5, GulLO5, UBP21, AT4G26120, sks12, SDG4, AT4G06526, AT3G61160, ASN1, AT3G07030, DUF7, ARF10, PIRL8, AT1G75640, AT1G36942, AT1G74330,
AT5G39390, BPC6, NDP1, AT1G01770, RS27A, AT3G30416, AT5G47980, COBL7, AT1G64620, LIG1, RING1B, GNC, AT5G43720, AT1G20920, WDR5a, AT3G21380, FUT6, AT1G01930, AT1G68440, AT1G55210, ABCG4, AT1G11540, PRA1.B6, PTEN1, BBX21,
GH9A4, AT1G25260, AT2G03700, AT2G14550, AT3G49270, VGD1, AT3G50580, AT4G26460, UMAMIT21, AT1G26290, IQD13, AT5G25752, SS4, WRKY70, AT4G13490, AT4G25070, AT5G41765, NF-YC10, BT3, ACI1, IDL5, KCS5, AT3G52630, ASPGA1, CNX2,
AT1G79170, AT1G32740, HAI1, AT3G25660, AT2G41342, ERF8, LHCB4.1, AT3G14075, AT5G16330, AT5G61110, AT1G16770, AT1G78040, AT5G43800, SLOMO, AT1G80550, AT4G18300, AT2G18270, GATA16, SDR3, AT1G25530, AT3G15410, AT3G29040, AT4G37660, GALT1, AT1G33340,
RTL2, ASHR2, NF-YC7, BIO1, HB26, UGE2, AT3G60380, EXL6, ATDUF1, AT3G57310, AT3G07025, PSBY, AT5G56840, SRS6, AT1G74820, IGMT1, AUX1, AT5G49350, AT5G05250, SDH8, AT1G60420, AT3G45110, NTRA, AT4G23680, AT1G47310,
BAT1, RGLG1, AT2G32235, AMSH3, LpxK, AT5G06370, ABCB17, PHT1;5, AT3G42203, AT1G49640, MAPKKK20, AT2G14910, AT5G53070, TCP14, AT3G50800, ABCI7, emb2458, CLE12, LBD11, AT1G12130, AT5G23430, ACLA-1, SRO2, AT3G55430, AT2G04042,
PDE331, AT1G12120, AT2G36670, BIM1, RPL12-A, AT2G24580, AT5G20220, NP3, AT1G22882, AT3G07450, AT3G59710, CSN6B, AT1G11710, AT1G51802, AT3G62710, AT4G37130, AT1G70000, PATL1, AT3G30320, STS, AT3G01085, AT4G10720, LTP4, AT4G32285, AT5G40450,
AT1G73740, JAZ3, PUB38, AT1G64450, AT3G53730, AT1G21380, AT3G26610, ABCA12, CYP78A9, GCT, AT3G56350, AT2G37470, AT3G16330, INT2, AT1G15590, GRP-3, AT1G21475, AT1G54540, AT3G11580, SADHU9-1, AT3G18170, FUT12, AT3G28720, AT1G66870, AT2G05715,
AT5G08720, MNP, AT4G31250, NRAMP1, AT1G10850, LECRKA4.3, NRT1.5, AT4G34670, AT5G42760, SMB, AT5G21050, AT4G02100, AT5G15810, CDR1, MYB111, AT1G49290, TAAC, AT4G14240, CIA2, AT2G35450, AT5G13890, AT5G65000, ARPC3, AT1G47655, AT1G24733,
ENODL5, AT3G62590, AT4G36052, MP, AT3G18300, AT5G28690, RABA4B, AT3G10200, CPK28, SHS1, CDC48C, AT1G03820, SOUL-1, AT4G11300, AT1G18420, HEB1, AT3G54130, AT4G20920, AT1G15825, AT5G44410, AIF1, GEA6, AT3G51450, AT3G04360, VTC5,
AT3G48460, AT1G07920, Cand7, PIP1;5, AT1G25570, LARP6a, CRT1b, NAT7, AT3G56080, AT5G62760, HMGB5, AT1G11040, PSAD-1, HTB2, HAC2, FAD6, FRA3, AT5G18540, AT1G32045, AT5G55070, AT4G08970, DTA2, AT5G29022, AT4G08000, AT5G03230,
AT3G09540, OWL1, AT1G22460, STP11, AT4G30990, AT3G54450, AT5G37140, ATXR5, NUDT21, IDD16, SPL4, LAC16, AT2G02170, UP6, AT1G14200, AT4G12360, AT1G26130, AT2G26340, CYP710A2, CYP94B2, AT3G62450, AMT1;2, AT1G77530, FLA8, RABA5E,
AT3G03880, AT2G47250, AT1G63960, AT2G36360, AT1G27090, IMPA-1, KUF1, MAPKKK18, AT2G21680, AT5G24340, AT5G56100, CYP90D1, AT5G58540, AT5G24230, AT1G04660, AT1G21340, EDD1, AT3G17720, AT2G18115, AT3G05570, AT3G46070, AT1G62935, AT1G55035, AT3G12170, AT1G45760,
AT3G61790, AT4G07454, AT3G51210, ACD1, AT4G16530, emb1427, AT1G66900, AT3G60965, AT3G10035, AT5G60978, CIB22, LUL3, XRN2, AT4G11270, AT2G04510, SWEET12, AT1G32420, AT3G62820, NAC089, AT1G63980, XTH12, AT2G40420, AT2G16245, AGP19, KT2/3,
AT3G50651, CRK12, WRKY42, ERF9, PAP2, MAP1A, AT1G29270, AT5G42120, EMB1144, AFH14, AT1G23170, AT1G11700, AT3G55420, MOD1, MIRO2, AT5G04235, AT1G13130, AT2G25130, AXL, AT2G13750, AT2G20400, PEX5, AT5G53700, EMB3101, AT5G37445,
AT4G16510, AT4G35130, EIF3C, AT3G18150, AT2G23790, ASA2, AT3G17365, AT4G14980, RABA3, AT5G66150, LON2, AT1G11050, EDA32, CRK8, PIP5K9, AT1G24040, AT2G44040, NAM, RHS17, AT3G42150, GUN4, AT5G08075, AT5G19580, AT4G17765, AT1G05150,
GXM2, EIF4B2, AT5G24610, AT5G46530, AT2G26920, P5CS2, AT1G53550, AT2G06040, NGA2, AT3G21791, AT1G23390, AT2G04378, AT5G66558, AT1G06880, AT2G23755, REV3, DGL1, FLA1, AT3G25700, BTS, eIFiso4G2, AT2G46490, AT4G34480, AT1G69150, DHS1,
AT1G72131, NPX1, AT4G33970, AT2G34140, CAP1, AT5G14700, FLA11, AT4G02090, RAD23C, AT1G31660, SCO2, AT1G70020, PHYB, IPT3, AT1G23220, OLEO3, IP5PII, PEL1, AGP4, AT1G62510, LHT2, GH9B5, SIR, AT3G03290, AT3G05625,
UGLYAH, CYP84A4, ZPR3, AT3G08840, AT3G03000, HIR2, AT2G34990, AT1G04800, RSZ22, AT4G16442, AT4G17840, AT3G53600, AT2G19572, AT3G50665, AT5G38386, AT3G18230, AT2G03080, EXPA9, ATM, AT1G17345, PCK1, FBS2, AT4G30880, WRKY11, TET14,
IND, MS3, AT2G17740, AT3G18620, PKP-BETA1, AT5G07685, NAC102, AT2G01220, AT3G03550, HESO1, AT1G30795, AT4G00390, PLT2, AT2G45315, AT3G05746, AT4G24140, AT1G15900, AT4G14548, MSH4, AT5G45880, CRK1, AT4G06608, AT3G12100, AT3G58250, BUD2,
EMB2762, AT3G30751, GBF1, AT5G58300, AT2G28671, NHX2, AT4G19950, AT4G17350, ESR1, AT1G06148, FD1, PNM1, AT3G49210, AT3G04900, AGL96, HD1, PHR1, DUF2, AT2G32310, UPM1, SCC3, AT2G43620, AT3G15670, AT1G21350, AT1G35210,
PERK5, ANT1, AT2G18630, PDE320, AT4G06648, PDE337, AT1G78310, AT1G80540, MOS6, HCF153, CM1, AT5G63370, AT4G19130, STN7, AT3G49060, AT5G08580, OPCL1, GCP4, AT3G32896, AT4G26170, PTP1, AT1G33330, QUA1, AT1G34580, AT5G13260,
YUC6, AT5G41660, AT3G13440, AT4G02325, MLP-300B, HPL1, AT1G21960, COL4, AT4G06497, AT1G71480, AT5G13100, MYB80, AT1G20110, AT5G33175, AT5G03837, TLP2, AT5G20120, AT1G18940, AT1G19710, CIPK26, AT5G19090, PHOS34, AT5G41330, AT2G24310, AT2G46630,
AT1G47660, AT5G13610, PDIL1-6, CAX7, AT3G51290, SHW1, COR27, AT2G20030, AT1G15200, BZR1, AT1G44125, AT2G36430, HOG1, AT5G39980, AT4G00225, AT3G02065, AT2G40050, AT1G05210, PTAC14, mtACP2, CJD1, AT2G45720, AT4G01230, AT5G24170, AT5G58520,
AT2G20010, XBAT32, AT5G42150, CYP76C4, AT5G44570, AAE5, GSH2, AT5G12940, AT4G33320, HCEF1, AT5G19680, AT4G29110, CSLA02, RLP26, AT5G07400, INT4, BAP2, AT3G53140, AT1G51380, BBX9, RAV1, Cpn60alpha2, RLP24, AT1G75900, AT1G67420,
AT3G11180, AT1G76880, AT2G30600, TEL2, AT3G26930, cpHsc70-1, LBD20, AT3G28270, PHYA, HAP2, D6PKL2, PDLP3, FHL, GSTU13, AT2G05750, AT4G13245, DGK4, AT3G14670, AT5G08139, NIT4, CSP3, AT5G18037, AT4G32270, CLO4, BAG7,
AT3G15180, AT1G72140, AT4G27840, AT1G34047, AT5G02090, AT5G63080, AT3G10540, AT4G36000, AT1G13930, CHR24, SHI, AT5G64572, AT4G24330, CPK16, CRK4, GolS3, AT2G43550, RLT2, AT4G01700, AT2G43800, LACS3, AT3G45220, HMGA, KEG, PYL7,
MYB41, AT1G07120, AT1G10300, AT1G48490, AT3G53890, AT5G65040, AT3G11250, RBL2, AT3G23245, AT3G60540, CYP71B7, AT4G15242, AT5G39600, AT4G24130, CYP86A7, RPN1A, AT1G04480, ALB4, AT5G28865, IPT6, AT5G07800, EMB2369, FMO GS-OX3, AT3G28223, AT5G67010,
AT5G14160, LBD10, AT1G62660, RAN1, AT5G43745, AT4G27585, CalS7, AT1G04625, HDA9, SRO3, AT1G57630, AT3G56680, AAE18, ZW9, CYP89A9, AT2G14830, AT5G51055, AT1G03150, ATATH8, AT4G25170, WAT1

Transcription factor: ERF7 (AT3G20310)
